Organism: Homo sapiens
Source: Harmonizome dataset GeneRIF Biological Term Annotations
Set type: biological term
Association: gene-biological term associations from literature-supported statements describing functions of genes
Measurement: association by literature curation

Genes (10):
- COL1A2 (collagen type I alpha 2 chain)
- EIF2AK3 (eukaryotic translation initiation factor 2 alpha kinase 3)
- SOST (sclerostin)
- BMP2 (bone morphogenetic protein 2)
- SP7 (Sp7 transcription factor)
- ACTA1 (actin alpha 1, skeletal muscle)
- SMAD5 (SMAD family member 5)
- SMAD1 (SMAD family member 1)
- USP5 (ubiquitin specific peptidase 5)
- DKK1 (dickkopf Wnt signaling pathway inhibitor 1)

Gene list: fluoride
